Organism: Escherichia coli K-12
Source: Gene Ontology annotations
Aspect: biological process
Evidence codes: IBA biological aspect of ancestor; IDA direct assay; IEA electronic annotation

Genes annotated directly (3):
- ettA (energy-dependent translational throttle protein EttA): involved in, IDA PMID:24389466; IEA; IBA
- hpf (ribosome hibernation-promoting factor): involved in, IBA
- raiA (ribosome-associated inhibitor A): involved in, IDA PMID:11375931; IBA

Further genes annotated to more specific terms (1):
EF-P

GO term: negative regulation of translational elongation
Any process that stops, prevents, or reduces the frequency, rate or extent of translational elongation.
Identifier: GO:0045900
Synonyms: down regulation of translational elongation; down-regulation of translational elongation; downregulation of translational elongation
Parent terms: is a regulation of translational elongation; is a negative regulation of translation
Regulates: negatively regulates translational elongation
Child terms with annotated genes: negative regulation of translational frameshifting (1)
